# Selenium metabolism and selenoproteins

Organism: Homo sapiens
Source: Enrichr library BioPlanet 2019
Set type: genes taking part in a curated pathway
Resource: https://tripod.nih.gov/bioplanet/

Genes (16):
- CREM (cAMP responsive element modulator)
- DIO1 (iodothyronine deiodinase 1)
- EEFSEC (eukaryotic elongation factor, selenocysteine-tRNA specific)
- FABP1 (fatty acid binding protein 1)
- FBXO17 (F-box protein 17)
- FOS (Fos proto-oncogene, AP-1 transcription factor subunit)
- JUN (Jun proto-oncogene, AP-1 transcription factor subunit)
- NFKB1 (nuclear factor kappa B subunit 1)
- RELA (RELA proto-oncogene, NF-kB subunit)
- RPL30 (ribosomal protein L30)
- SARS2 (seryl-tRNA synthetase 2, mitochondrial)
- SCLY (selenocysteine lyase)
- SELENBP1 (selenium binding protein 1)
- SEPSECS (Sep (O-phosphoserine) tRNA:Sec (selenocysteine) tRNA synthase)
- SP3 (Sp3 transcription factor)
- TRNAU1AP (tRNA selenocysteine 1 associated protein 1)
